# CSL-Notch-Mastermind transcription factor complex

Organism: Macaca mulatta
Source: Gene Ontology annotations
Aspect: cellular component
Evidence codes: IEA electronic annotation

A DNA-binding transcription factor complex consisting of CSL and mastermind proteins in complex with the cleaved, intracellular domain of Notch. It is required for both repression and activation of Notch target genes.

Genes annotated directly (3):
- NOTCH1 (notch receptor 1): part of, IEA
- RBPJ (recombination signal binding protein for immunoglobulin kappa J region): part of, IEA
- MAML1 (mastermind like transcriptional coactivator 1): part of, IEA

Identifier: GO:1990433
Synonyms: CSL-NotchIC-MASTERMIND complex
Parent terms: is a RNA polymerase II transcription regulator complex
